# protein repair

Organism: Rattus norvegicus
Source: Gene Ontology annotations
Aspect: biological process
Evidence codes: IBA biological aspect of ancestor; IEA electronic annotation; ISO sequence orthology

The process of restoring a protein to its original state after damage by such things as oxidation or spontaneous decomposition of residues.

Genes annotated directly (4):
- Msrb1 (methionine sulfoxide reductase B1): acts upstream of or within, ISO | involved in, IBA; ISO
- Msrb2 (methionine sulfoxide reductase B2): acts upstream of or within, ISO | involved in, IEA; ISO
- Msrb3 (methionine sulfoxide reductase B3): involved in, IEA; ISO
- Park7 (Parkinsonism associated deglycase): involved in, ISO

Further genes annotated to more specific terms (2):
Fn3k Fn3krp

Identifier: GO:0030091
Parent terms: is a protein metabolic process
Child terms with annotated genes: protein deglycation (2)
